Organism: Mus musculus
Source: miEAA, GO Annotations indirect mature

microRNAs (54):
- mmu-let-7b-5p
- mmu-miR-10a-5p
- mmu-miR-10b-5p
- mmu-miR-1187
- mmu-miR-1195
- mmu-miR-1199-5p
- mmu-miR-124-3p
- mmu-miR-15a-5p
- mmu-miR-16-5p
- mmu-miR-17-5p
- mmu-miR-181a-5p
- mmu-miR-1904
- mmu-miR-1946a
- mmu-miR-1955-5p
- mmu-miR-195a-5p
- mmu-miR-19b-3p
- mmu-miR-204-5p
- mmu-miR-210-3p
- mmu-miR-223-3p
- mmu-miR-26a-5p
- mmu-miR-291b-3p
- mmu-miR-298-5p
- mmu-miR-3065-5p
- mmu-miR-3082-5p
- mmu-miR-3089-5p
- mmu-miR-3098-3p
- mmu-miR-3105-3p
- mmu-miR-324-3p
- mmu-miR-329-3p
- mmu-miR-339-5p
- mmu-miR-340-5p
- mmu-miR-34a-5p
- mmu-miR-362-3p
- mmu-miR-378a-3p
- mmu-miR-425-5p
- mmu-miR-429-3p
- mmu-miR-449a-5p
- mmu-miR-466a-5p
- mmu-miR-466d-5p
- mmu-miR-466e-5p
- mmu-miR-466i-5p
- mmu-miR-466k
- mmu-miR-466l-5p
- mmu-miR-466p-5p
- mmu-miR-466q
- mmu-miR-497a-5p
- mmu-miR-503-5p
- mmu-miR-546
- mmu-miR-665-3p
- mmu-miR-706
- mmu-miR-709
- mmu-miR-804
- mmu-miR-876-5p
- mmu-miR-9-5p

microRNA set: response to UV-B (GO:0010224)
